Organism: Homo sapiens
Source: Enrichr library huMAP
Set type: proteins that physically interact with the named protein or belong to its complex
Resource: http://proteincomplexes.org/

Genes (19):
- RPS3A (ribosomal protein S3A)
- RPLP2 (ribosomal protein lateral stalk subunit P2)
- RPL36AL (ribosomal protein L36a like)
- RPL3 (ribosomal protein L3)
- RPL21 (ribosomal protein L21)
- RPL30 (ribosomal protein L30)
- RPL11 (ribosomal protein L11)
- RPS9 (ribosomal protein S9)
- RPS8 (ribosomal protein S8)
- FAU (FAU ubiquitin like and ribosomal protein S30 fusion)
- RPL10 (ribosomal protein L10)
- RPL27A (ribosomal protein L27a)
- RPL14 (ribosomal protein L14)
- RPS5 (ribosomal protein S5)
- RPS20 (ribosomal protein S20)
- RPL39 (ribosomal protein L39)
- RPS3 (ribosomal protein S3)
- RPL37 (ribosomal protein L37)
- RPS15A (ribosomal protein S15a)

Gene list: RPS27A
